microRNA: mmu-miR-6341
Species: Mus musculus
Database: DIANA-TarBase v9

Targets supported by HITS-CLIP (57):
Rbm33, Ccnd3, Spry2, Vim, Mlec, Dbndd2, Ormdl1, Btbd8, Itga4, Samtor, Celf2, Phf19, Crem, Rtn4, Zfp800, Slc1a5, Nrbp1, Il4ra, Arih1, Ddx42, Osgin2, Pom121, Plpbp, Eprs1, Fus,
Hbegf, Arid5b, Ppan, Tmem64, Rc3h2, Dhx57, Gimap3, Trio, Tnpo1, Lmo2, Jcad, Atp1b3, Tent4a, Llgl2, Lrch3, Zfp36, Fam107b, Oat, Dot1l, Ddx3x, Leprotl1, Ptpa, Lats1, Smim30, Acap2,
Cic, C1galt1, Smc2, Gm20458, Taf10, Hdac7, Pip4p2
